Organism: Mus musculus
Source: miEAA, miRWalk GO mature

microRNAs (2):
- mmu-miR-340-5p
- mmu-miR-124-3p

microRNA set: GO0051488 activation of anaphase promoting complex activity
